# pollen tube growth

Organism: Arabidopsis thaliana
Source: Gene Ontology annotations
Aspect: biological process
Evidence codes: IBA biological aspect of ancestor; IDA direct assay; IEA electronic annotation; IEP expression pattern; IGI genetic interaction; IMP mutant phenotype; TAS traceable author statement

Growth of pollen via tip extension of the intine wall.

Genes annotated directly (140):
- ABCG28 (ABC transporter family protein): acts upstream of or within, IMP PMID:31152136
- ACAT2 (acetoacetyl-CoA thiolase 2): acts upstream of or within, IMP PMID:22332816
- ADF10 (actin depolymerizing factor 10): acts upstream of or within, IMP PMID:29061882
- ADF5 (actin depolymerizing factor 5): acts upstream of or within, IMP PMID:28606871
- AGC1.5 (AGC kinase 1.5): acts upstream of or within, IGI with AGC1.7 PMID:19144004
- AGC1.7 (AGC kinase 1.7): acts upstream of or within, IGI with AGC1.5 PMID:19144004
- AGP11 (arabinogalactan protein 11): acts upstream of or within, IMP PMID:18644001
- AGP6 (arabinogalactan protein 6): acts upstream of or within, IMP PMID:18644001
- ALA3 (aminophospholipid ATPase 3): acts upstream of or within, IMP PMID:35861414
- ANN5 (annexin 5): acts upstream of or within, IMP PMID:25019283
- ARAC5 (RAC-like GTP binding protein 5): acts upstream of or within, IMP PMID:11387211
- ARO1 (armadillo repeat only 1): acts upstream of or within, IMP PMID:18931021
- AT1G03010 (Phototropic-responsive NPH3 family protein): acts upstream of or within, IEP PMID:19714218
- AT1G03050 (ENTH/ANTH/VHS superfamily protein): acts upstream of or within, IGI with AT4G02650 PMID:30272028
- AT1G04880 (HMG (high mobility group) box protein with ARID/BRIGHT DNA-binding domain-containing protein): acts upstream of or within, IMP PMID:24923357
- AT1G10770 (Plant invertase/pectin methylesterase inhibitor superfamily protein): acts upstream of or within, IMP PMID:20229192
- AT1G31780 (oligomeric golgi complex subunit): acts upstream of or within, IMP PMID:32499114
- AT1G34350 (Tmem18): acts upstream of or within, IMP PMID:26699939
- AT1G49490 (Leucine-rich repeat (LRR) family protein): acts upstream of or within, IGI with AT1G49490, AT3G19020, AT4G33970 PMID:29242232 | involved in, IBA
- AT1G50120 (immunoglobulin): acts upstream of or within, IMP PMID:30413616
- AT1G53690 (DNA directed RNA polymerase, 7 kDa subunit): acts upstream of or within, IEP PMID:19714218
- AT1G54280 (ATPase E1-E2 type family protein / haloacid dehalogenase-like hydrolase family protein): acts upstream of or within, IGI with AT3G13900 PMID:25954280
- AT1G60420 (DC1 domain-containing protein): acts upstream of or within, IMP PMID:19714218
- AT1G63530 (uncharacterized protein): acts upstream of or within, IEP PMID:19714218
- AT1G65240 (Eukaryotic aspartyl protease family protein): involved in, IMP PMID:27872247
- AT1G73430 (sec34-like family protein): acts upstream of or within, IMP PMID:27448097
- AT2G07020 (kinase with adenine nucleotide alpha hydrolases-like domain-containing protein): acts upstream of or within, IEP PMID:19714218
- AT2G15880 (Leucine-rich repeat (LRR) family protein): involved in, IBA; IEA
- AT2G34480 (Ribosomal protein L18ae/LX family protein): acts upstream of or within, IMP PMID:27502163
- AT2G37540 (NAD(P)-binding Rossmann-fold superfamily protein): acts upstream of or within, IEP PMID:19714218
- AT2G41970 (Protein kinase superfamily protein): acts upstream of or within, IMP PMID:26378127
- AT2G47050 (Plant invertase/pectin methylesterase inhibitor superfamily protein): acts upstream of or within, IMP PMID:32816352
- AT3G13900 (ATPase E1-E2 type family protein / haloacid dehalogenase-like hydrolase family protein): acts upstream of or within, IGI with AT1G54280 PMID:25954280
- AT3G19020 (Leucine-rich repeat (LRR) family protein): acts upstream of or within, IGI with AT1G49490, AT3G19020, AT4G33970 PMID:29242232 | involved in, IBA; IEA
- AT3G26870 (Plant self-incompatibility protein S1 family): acts upstream of or within, IEP PMID:19714218
- AT3G48820 (Glycosyltransferase family 29 (sialyltransferase) family protein): involved in, IMP PMID:24825296; IEA
- AT4G02650 (ENTH/ANTH/VHS superfamily protein): acts upstream of or within, IGI with AT1G03050 PMID:30272028
- AT4G21323 (Subtilase family protein): acts upstream of or within, IEP PMID:19714218
- AT4G33970 (Leucine-rich repeat (LRR) family protein): acts upstream of or within, IGI with AT1G49490, AT3G19020, AT4G33970 PMID:29242232 | involved in, IBA; IEA
- AT4G34600 (uncharacterized protein): acts upstream of or within, IEP PMID:19714218
- AT5G11980 (conserved oligomeric Golgi complex component-related / COG complex component-like protein): acts upstream of or within, IMP PMID:27448097
- AT5G26720 (ubiquitin carboxyl-terminal hydrolase-like protein): acts upstream of or within, IEP PMID:19714218
- AT5G28470 (Major facilitator superfamily protein): acts upstream of or within, IEP PMID:19714218
- AT5G36260 (Eukaryotic aspartyl protease family protein): involved in, IMP PMID:27872247
- AT5G46220 (transmembrane protein (DUF616)): acts upstream of or within, IMP PMID:25591940 | involved in, IBA
- AT5G49680 (SABRE-like protein): involved in, IMP PMID:14675453
- ATBET12 (Target SNARE coiled-coil domain protein): acts upstream of or within, IGI with ATBET12 | involved in, IEA
- ATERDJ3A (DNAJ heat shock N-terminal domain-containing protein): acts upstream of or within, IMP PMID:18980646
- AtkdsA1 (Aldolase-type TIM barrel family protein): involved in, IMP PMID:18503041; IEA
- ATKDSA2 (Aldolase superfamily protein): involved in, IMP PMID:18503041; IEA
- BGLU14 (beta glucosidase 14): acts upstream of or within, IEP PMID:19714218
- BIP3 (Heat shock protein 70 (Hsp 70) family protein): acts upstream of or within, IEP PMID:19714218
- BS14A (BET1P/SFT1P-like protein 14A): acts upstream of or within, IGI with ATBET12 | involved in, IEA
- CALS5 (callose synthase 5): acts upstream of or within, IMP PMID:20039178
- CBL1 (calcineurin B-like protein 1): acts upstream of or within, IMP PMID:23741064
- CBL9 (calcineurin B-like protein 9): acts upstream of or within, IMP PMID:23741064
- CDC48 (cell division cycle 48): acts upstream of or within, IMP PMID:18660433
- CDI (Nucleotide-diphospho-sugar transferases superfamily protein): acts upstream of or within, IMP PMID:22569258 | involved in, IBA
- CKS (Nucleotide-diphospho-sugar transferases superfamily protein): acts upstream of or within, IMP PMID:21893514
- CNGC18 (cyclic nucleotide-gated channel 18): acts upstream of or within, IMP PMID:17726111
- CNGC7 (cyclic nucleotide gated channel 7): acts upstream of or within, IGI with CNGC8 PMID:23424627
- CNGC8 (cyclic nucleotide gated channel 8): acts upstream of or within, IGI with CNGC7 PMID:23424627
- COBL10 (COBRA-like protein 10 precursor): involved in, IMP PMID:23384085; IMP PMID:24963069
- COBL11 (COBRA-like protein 11 precursor): involved in, IMP PMID:23384085
- CSLA07 (cellulose synthase like): acts upstream of or within, IMP PMID:12586879
- CXE18 (carboxyesterase 18): acts upstream of or within, IEP PMID:19714218 | involved in, IBA
- FH3 (formin 3): acts upstream of or within, IMP PMID:20023198
- FIM5 (fimbrin-like protein 2): acts upstream of or within, IMP PMID:21098731
- GAUT13 (galacturonosyltransferase 13): acts upstream of or within, IGI with GAUT14 PMID:23709340
- GAUT14 (galacturonosyltransferase 14): acts upstream of or within, IGI with GAUT13 PMID:23709340
- GR1: involved in, IGI with NTRA, GR1 PMID:37208536
- IPK2a (inositol polyphosphate kinase 2 alpha): acts upstream of or within, IMP PMID:15618435
- IPT7 (isopentenyltransferase 7): acts upstream of or within, IEP PMID:19714218
- KLCR2 (Tetratricopeptide repeat (TPR)-like superfamily protein): acts upstream of or within, IEP PMID:19714218 | involved in, IBA
- MAT3 (methionine adenosyltransferase 3): acts upstream of or within, IMP PMID:27482079
- MGP2 (MALE GAMETOPHYTE DEFECTIVE 2): acts upstream of or within, IMP PMID:20738727 | involved in, IEA; IBA
- MGP3 (male gametophyte defective 3): acts upstream of or within, IMP PMID:20231244
- MIRO1 (MIRO-related GTP-ase 1): acts upstream of or within, IMP PMID:18344283
- MYB120 (myb domain protein 120): acts upstream of or within, IMP PMID:19714218
- NAS1 (nicotianamine synthase 1): acts upstream of or within, IGI with NAS3, NAS3, NAS2 PMID:22706286 | involved in, IEA
- NAS2 (nicotianamine synthase 2): acts upstream of or within, IGI with NAS3, NAS4, NAS1 PMID:22706286 | involved in, IEA
- NAS3 (nicotianamine synthase 3): acts upstream of or within, IGI with NAS4, NAS1, NAS2 PMID:22706286 | involved in, IEA
- NAS4 (nicotianamine synthase 4): acts upstream of or within, IGI with NAS4, NAS1, NAS2 PMID:22706286 | involved in, IEA
- NMNAT (nicotinate/nicotinamide mononucleotide adenyltransferase): acts upstream of or within, IMP PMID:17270012
- NTRA (NADPH-dependent thioredoxin reductase A): involved in, IGI with NTRA, GR1 PMID:37208536
- NTT (C2H2-type zinc finger family protein): acts upstream of or within, IMP PMID:17600712
- OASA1 (O-acetylserine (thiol) lyase (OAS-TL) isoform A1): acts upstream of or within, IGI with OASB, OASC PMID:24001608
- OASB (O-acetylserine (thiol) lyase B): acts upstream of or within, IGI with OASC, OASA1 PMID:24001608 | involved in, IBA
- OASC (O-acetylserine (thiol) lyase isoform C): acts upstream of or within, IGI with OASB, OASA1 PMID:24001608 | involved in, IBA
- PATL1 (PATELLIN 1): acts upstream of or within, IEP PMID:19714218
- PI-4KBETA1 (phosphatidylinositol 4-OH kinase beta1): acts upstream of or within, IGI with PI-4KBETA2 PMID:19208902 | involved in, IEA
- PI-4KBETA2 (phosphatidylinositol 4-OH kinase beta2): acts upstream of or within, IGI with PI-4KBETA1 PMID:19208902 | involved in, IEA
- PIP5K4 (phosphatidyl inositol monophosphate 5 kinase 4): acts upstream of or within, IMP PMID:19033528; IGI with PIP5K5 PMID:19060112 | involved in, IEA
- PIP5K5 (phosphatidylinositol- 4-phosphate 5-kinase 5): acts upstream of or within, IGI with PIP5K4 PMID:19060112 | involved in, IEA
- PLA2-BETA (phospholipase A2-beta): involved in, IDA PMID:21278126; IBA
- PLA2-DELTA (Phospholipase A2 family protein): involved in, IDA PMID:21278126; IBA
- PLA2-GAMMA (Phospholipase A2 family protein): involved in, IDA PMID:21278126; IBA
- PMEI1 (pectin methylesterase inhibitor 1): acts upstream of or within, IDA PMID:17971035 | involved in, IBA
- PMEI2 (pectin methylesterase inhibitor 2): acts upstream of or within, IDA PMID:17971035 | involved in, IBA
- POK (Vps52 / Sac2 family): acts upstream of or within, IMP PMID:15235115
- POP2 (Pyridoxal phosphate (PLP)-dependent transferases superfamily protein): acts upstream of or within, IMP PMID:12859897
- PPME1 (Pectin lyase-like superfamily protein): acts upstream of or within, IMP PMID:16564517; IDA PMID:17971035
- PRK2A (Leucine-rich repeat protein kinase family protein): acts upstream of or within, IEP PMID:18000057 | involved in, IBA
- PTR5 (peptide transporter 5): acts upstream of or within, IMP PMID:18753286
- RAB1A (RAB GTPase homolog 1A): acts upstream of or within, IGI with RAB1C PMID:21269510
- RAB1C (RAB GTPase homolog 1C): acts upstream of or within, IGI with RAB1A PMID:21269510
- RABA4D (RAB GTPase homolog A4D): acts upstream of or within, IDA PMID:18591430
- REN1 (Rho GTPase activation protein (RhoGAP) with PH domain-containing protein): involved in, IMP PMID:19108776
- REP (Rab escort protein): acts upstream of or within, IMP PMID:34592024
- RIC1 (ROP-interactive CRIB motif-containing protein 1): acts upstream of or within, IMP PMID:11752391 | involved in, IBA
- RIC10 (ROP-interactive CRIB motif-containing protein 10): acts upstream of or within, IMP PMID:11752391 | involved in, IBA
- RIC2 (ROP-interactive CRIB motif-containing protein 2): acts upstream of or within, IMP PMID:11752391 | involved in, IBA
- RIC3 (ROP-interactive CRIB motif-containing protein 3): acts upstream of or within, IMP PMID:11752391 | involved in, IBA
- RIC4 (ROP-interactive CRIB motif-containing protein 4): acts upstream of or within, IMP PMID:11752391; IMP PMID:15824136 | involved in, IBA
- RIC5 (ROP-interactive CRIB motif-containing protein 5): acts upstream of or within, IMP PMID:11752391 | involved in, IBA
- RIC6 (ROP-interactive CRIB motif-containing protein 6): acts upstream of or within, IMP PMID:11752391 | involved in, IBA
- RIC7: involved in, IBA | acts upstream of or within, IMP PMID:11752391
- ROP1 (RHO-related protein from plants 1): acts upstream of or within, IMP PMID:10488239
- ROP2 (RHO-related protein from plants 2): acts upstream of or within, IMP PMID:12456757
- ROPGEF1 (rho guanyl-nucleotide exchange factor 1): acts upstream of or within, IMP PMID:16415208
- ROPGEF12 (RHO guanyl-nucleotide exchange factor 12): acts upstream of or within, IEP PMID:18000057
- SEC15A (exocyst complex component sec15A): acts upstream of or within, IMP PMID:18492870 | involved in, IEA
- SEC15B (exocyst complex component sec15B): acts upstream of or within, IMP PMID:18492870 | involved in, IEA
- SETH1 (phosphatidylinositolglycan synthase family protein): acts upstream of or within, IMP PMID:14671020
- SETH2 (UDP-Glycosyltransferase superfamily protein): involved in, IMP PMID:14671020
- SIP2;1 (small and basic intrinsic protein 2;1): acts upstream of or within, IMP PMID:30963359
- sks12 (SKU5 similar 12): involved in, IMP PMID:34755870
- SPIK (Shaker pollen inward K+ channel): acts upstream of or within, IDA PMID:11825875
- SYP124 (syntaxin of plants 124): acts upstream of or within, IDA PMID:20718953
- TAFII59 (TATA BOX ASSOCIATED FACTOR II 59): acts upstream of or within, IMP PMID:16039640
- TCTP (translationally controlled tumor protein): acts upstream of or within, IMP PMID:19060111
- TOPP8 (Calcineurin-like metallo-phosphoesterase superfamily protein): acts upstream of or within, IGI with TOPP9 PMID:29991535
- TOPP9 (Calcineurin-like metallo-phosphoesterase superfamily protein): acts upstream of or within, IGI with TOPP8 PMID:29991535
- VCL1 (vacuoleless1 (VCL1)): acts upstream of or within, IMP PMID:34125904
- VGD1 (Plant invertase/pectin methylesterase inhibitor superfamily): acts upstream of or within, TAS PMID:15659637
- XIC (Myosin family protein with Dil domain-containing protein): acts upstream of or within, IGI with XIE PMID:26358416 | involved in, IBA
- XIE (Myosin family protein with Dil domain-containing protein): acts upstream of or within, IGI with XIC PMID:26358416 | involved in, IBA
- XPL1 (S-adenosyl-L-methionine-dependent methyltransferases superfamily protein): acts upstream of or within, IMP PMID:19714218
- XPO1A (exportin 1A): acts upstream of or within, IGI with XPO1B PMID:18791220 | involved in, IEA
- XPO1B (exportin 1B): acts upstream of or within, IGI with XPO1A PMID:18791220 | involved in, IEA

Genes annotated directly: involved in, IBA (10):
- AT3G27999 (Plant invertase/pectin methylesterase inhibitor superfamily protein)
- AT1G61795 (PAK-box/P21-Rho-binding family protein)
- AT3G17230 (plant invertase/pectin methylesterase inhibitor superfamily protein)
- AT1G11362 (Plant invertase/pectin methylesterase inhibitor superfamily protein)
- AT1G11593 (Plant invertase/pectin methylesterase inhibitor superfamily protein)
- AT4G21745 (PAK-box/P21-Rho-binding family protein)
- AT4G03945 (Plant invertase/pectin methylesterase inhibitor superfamily protein)
- AT1G48010 (Plant invertase/pectin methylesterase inhibitor superfamily protein)
- AT1G50340 (Plant invertase/pectin methylesterase inhibitor superfamily protein)
- AT1G50325 (Plant invertase/pectin methylesterase inhibitor superfamily protein)

Identifier: GO:0009860
Parent terms: is a developmental process involved in reproduction; is a cell tip growth; is a developmental cell growth; part of pollen tube development
